hdac10
Homo sapiens, Harmonizome dataset GeneRIF Biological Term Annotations

histone deacetylase 10. The protein encoded by this gene belongs to the histone deacetylase family, members of which deacetylate lysine residues on the N-terminal part of the core histones. Histone deacetylation modulates chromatin structure, and plays an important role in transcriptional regulation, cell cycle progression, and developmental events. Alternatively spliced transcript variants encoding different isoforms have been found for this gene. [provided by RefSeq, Aug 2011] (NCBI Entrez Gene Database, 83933)

Set type: biological term
Association: gene-biological term associations from literature-supported statements describing functions of genes
Measurement: association by literature curation

Genes (8):
- HSP90AA1 (heat shock protein 90 alpha family class A member 1)
- PAX3 (paired box 3)
- MMP2 (matrix metallopeptidase 2)
- TXNIP (thioredoxin interacting protein)
- TRIM28 (tripartite motif containing 28)
- KDR (kinase insert domain receptor)
- MMP9 (matrix metallopeptidase 9)
- HDAC10 (histone deacetylase 10)
